# TUB

Organism: Homo sapiens
Source: Enrichr library Enrichr Submissions TF-Gene Coocurrence
Set type: genes that most often occur with a transcription factor in gene lists submitted by users
Resource: http://amp.pharm.mssm.edu/Enrichr

Genes (299):
TMTC1, MEF2C, KCTD12, PTP4A3, DST, KIF5A, MAP1B, NDRG4, FXYD6, NFASC, ITM2C, ARNT2, RORA, PLPP3, PTPRS, NUAK1, NLGN1, NPPC, TPM1, SERPINE2, NPTX1, PPP2R2B, SLC22A17, CADPS2, CNR1,
FGFR1, CACNA1E, ADAMTS1, ADAM23, IGFBP3, PLXNA4, ALCAM, SEMA6D, SLC1A2, NRCAM, GFRA1, DNM3, VCAN, SPOCK2, DPYSL2, EFNA5, SEMA5A, PACSIN1, MYLK, KCNMA1, PLXNC1, DCLK1, MATN2, OLFM1, SPON1,
CACNB4, CLU, LONRF2, PTPRD, PRICKLE2, NR2F2, LGALSL, ATP1A2, HHAT, EFNB3, VAV3, HSPA12A, SYT7, LHFPL3, CACNA1A, OPCML, SH3GL2, SCN8A, CRMP1, ATP9A, RTN1, CAMK2B, FRY, NRXN3, GNG2,
SYNE1, TIAM1, CTDSP2, RAP1GAP, PXDN, KCNB1, ADGRB2, PRKG1, PRKCB, COL5A1, PRKCA, RNF150, SERPINB8, KALRN, SYT11, RUNX1T1, ABLIM1, IGFBP5, NRP2, MELTF, NFIX, PDE5A, CHL1, LPAR1, LOXL2,
SLIT3, GRIA1, TENM4, THBS1, COL4A1, GAS7, SMIM29, ARHGAP20, LIMCH1, SLC1A3, EGR1, CDH11, SORL1, SLC8A1, DDR2, FBN2, CNTN1, MCF2L, KBTBD11, SNAP25, CLSTN2, SORBS2, NCS1, NTM, ZBTB16,
SLIT2, SNAP91, PSD3, NTRK2, ETV5, PBX1, GPM6A, GNAL, LIFR, MAPT, SCN3B, CACNA1C, LSAMP, NFIA, TSPAN7, HOOK1, DNAJC6, ADD2, SNCA, MRTFA, THY1, ANK1, GALNT16, AKAP6, CHEK2,
TRIM2, NCOA3, DKK3, PDPK1, KIF5C, TMOD2, CADM3, PDE4B, SV2A, STMN2, ZEB2, ITPR1, NAV2, PDGFRA, TNS1, SHANK2, ENC1, TCF4, CELSR1, LRP1, ARL4C, SYNGR1, KIF1A, PTN, SLC1A1,
ID4, DAB1, DLC1, IGF1R, PRG2, NRXN2, LMO7, GRIK2, NEGR1, PCDH9, DTNA, HTRA1, BHLHE40, PNMA2, PPP2R2C, AFF3, CYFIP2, NAV1, CXCL12, ETV1, AURKB, PRKCE, FSTL1, NEDD4L, GJA1,
ADAM11, NCALD, RAB6B, SDK1, AKAP12, NEFL, REEP1, NELL2, ATP2B2, PKN1, DPP6, SLC2A3, SMAD3, NMNAT2, SFRP1, APBA2, ABAT, MAP1A, GPM6B, GRIK3, AMPH, PRNP, GNAO1, ATP1B1, CADM1,
NFIB, VLDLR, PCDHGA5, ANK3, L1CAM, NAV3, KIT, INA, DLGAP1, MRC2, TGFB2, SYT13, GRIA2, DNM1, GLI2, CACNA2D1, CCND2, PIK3R1, CAMK2N1, ADCY1, NRIP3, SPOCK1, MMP2, CYP1B1, LRRN2,
BCAT1, HLF, GNG4, STOX2, DLG2, BASP1, NRXN1, FOS, COL1A1, MICAL2, CELF2, NBEA, TIMP2, LRIG1, ATP2B4, CPE, PDE4D, MAP2, ROBO1, EDIL3, CNTNAP2, PLXNA2, DPYSL3, MAPK10, NRP1,
NEURL1B, RAP1GAP2, ABCA1, NCAM1, ANKS1B, HOOK2, GABRB3, CKB, UCHL1, FZD9, FGFR2, GABBR2, CDH2, EPHA4, TIMP3, PLCB1, CHD6, SYT1, ANK2, RAB3C, GAP43, PCDH7, FBLN1, GPRC5B
